# protein C-terminal S-isoprenylcysteine carboxyl O-methyltransferase activity

Organism: Rattus norvegicus
Source: Gene Ontology annotations
Aspect: molecular function
Evidence codes: IBA biological aspect of ancestor; IEA electronic annotation; IMP mutant phenotype; ISO sequence orthology; ISS sequence or structural similarity

Catalysis of the reaction: S-adenosyl-L-methionine + protein C-terminal S-farnesyl-L-cysteine = S-adenosyl-L-homocysteine + protein C-terminal S-farnesyl-L-cysteine methyl ester.

Genes annotated directly (1):
- Icmt (isoprenylcysteine carboxyl methyltransferase): enables, IMP PMID:9192075; IEA; ISS; IBA; 1 more

Identifier: GO:0004671
Synonyms: protein-S-isoprenylcysteine O-methyltransferase activity
Parent terms: is a protein C-terminal carboxyl O-methyltransferase activity; is a S-adenosylmethionine-dependent methyltransferase activity
